Organism: Candida dubliniensis CD36
Source: Gene Ontology annotations
Aspect: biological process
Evidence codes: IEA electronic annotation

Genes annotated directly (1):
- CD36_32660 (translation initiation factor 6): acts upstream of or within, IEA

GO term: cytosolic ribosome assembly
The aggregation, arrangement and bonding together of the large and small ribosomal subunits into a functional cytosolic ribosome. Distinct stages of this process take place first in the nucleolus, then in the nucleus and finally in the cytosol.
Identifier: GO:0042256
Synonyms: mature ribosome assembly
Parent terms: is a ribosome assembly
